# all-trans retinal binding

Organism: Canis lupus familiaris
Source: Gene Ontology annotations
Aspect: molecular function
Evidence codes: IEA electronic annotation

Binding to all-trans retinal, a compound that plays an important role in the visual process in most vertebrates. All-trans retinal (trans r., visual yellow) results from the bleaching of rhodopsin by light, in which the 11-cis form is converted to the all-trans form. Retinal is one of the forms of vitamin A.

Genes annotated directly (2):
- ADH4 (alcohol dehydrogenase 4 (class II), pi polypeptide): enables, IEA
- OPN3 (opsin 3): enables, IEA

Identifier: GO:0005503
Synonyms: all-trans retinaldehyde binding; trans retinal binding; visual yellow binding
Parent terms: is a retinal binding
